Organism: Homo sapiens
Source: miEAA, miRTarBase mature

microRNAs (1):
hsa-miR-155-5p

microRNA set: ZNF493
